# ZNF708 (zinc finger protein 708)

Organism: Homo sapiens
Source: ChEA3 tissue library, osteoblast
Content: genes co-expressed with the factor in samples of this tissue

Co-expressed genes (300):
DMXL1, FRS2, SHPRH, SNX13, INO80D, ZYG11B, USP34, ZBTB37, PHC3, KMT2C, ZNF91, ZNF148, ACAP2, BRWD1, CPLANE1, ZNF780B, FER, BLTP1, MIB1, SETX, RBMS3, ANKIB1, ZNF638, TAOK1, TMEM106B,
RALGAPA1, HMBOX1, HECTD1, ATG2B, MED13, BRD10, ZNF570, VPS13B, DDHD1, ATM, MYO9A, SMG1, RO60, XRN1, ZBTB41, BRAF, DOP1A, ZNF652, ZC3H11A, LRIG2, TDRD3, BMPR1A, SKIC3, ARHGAP12, WDFY3,
ATF2, NHLRC2, AKAP9, WASHC4, RB1CC1, DST, FBXL4, MBD5, FBXO25, TOGARAM1, UBR2, USP9X, PTPN4, JMJD1C, BNIP2, SPG11, UBN2, ARIH1, ZNF800, ELK4, UBE4A, DENND1B, VPS50, ZNF776, SLC30A7,
TRAPPC8, DENND4C, TRPM7, ZNF529, JMY, LNPEP, ZNF624, ATAD2B, VPS13D, TBC1D12, TRIM13, PTAR1, DNAJC13, PIKFYVE, MKLN1, MIER1, RANBP2, WDR7, ZNF264, EFCAB6, BAZ2B, NF1, ANKRD36, ZNF417, HYCC2,
HIPK3, ATL3, ASH1L, RIMKLBP2, TTC34, RAB33B, TRIM33, KIDINS220, PHF20L1, ZNF573, ZNF808, KCTD18, APPBP2, DENND4A, FMO5, MON2, RAB11FIP1P1, TNKS, ERCC6L2, HAPSTR1, VCPIP1, DENND2C, RP11-484L7.2, ZBED6, NCOA2,
RP11-113D6.10, RUFY2, THUMPD1, ZXDB, MACF1, ZNF737, ADGB, OSBPL8, BIRC6, RAP2A, USF3, ANKRD26, TECRL, EPC1, CEP350, ARHGEF12, SBF2, CDK13, ZFYVE9, HERC1, GPATCH2L, MAP3K2, TULP4, TTC39B, USP24,
ZMYM2, CENPC, ZNF566, AGGF1, NUFIP2, TBC1D32, EPS15, MPDZ, HACE1, ANGEL2, RP11-274B21.1, BCLAF3, PIK3C2A, CYP46A1, PTEN, KANSL1L, CHIC1, RLIM, LRBA, PLEKHM3, SYDE2, CSNK1G3, TTBK2, SCAF11, CHD9,
ZNF549, RNF180, VPS13C, ARID2, B3GALNT2, TBC1D5, PARGP1, KIF27, TBL1XR1, USP45, PTPN14, ZNF292, ZZZ3, ANKRD12, PFN1P2, HELZ, MICU3, VPS8, PURA, HOOK3, ZFP30, CCDC144BP, TCP11L2, N4BP2L2, ZNF780A,
TRAPPC11, ZBTB20, ZNF717, PIAS2, SLFN5, SERAC1, ZNF568, ATMIN, KDM5A, ZBTB1, ZNF836, UBR5, ZNF623, TEX35, ZNF33A, ZNF81, CDC42BPA, ZNF234, SNX14, ZNF221, FAT1, TIGD1, ANKRD36B, CEP85L, SOS2,
N4BP2, TASOR, LRRC37A16P, EEA1, GCSAML, ESYT2, ZMYM4, ARFGEF1, LCA5, PRSS23, MGA, ANKRD36C, RESF1, ZNF236, RC3H1, KRIT1, TNKS2, S100PBP, PDZD8, TENT2, ABHD18, AC092881.1, GSK3B, TTC3, ZNF268,
DCUN1D4, PCM1, ZBTB10, PYGO1, CSNK1A1, CLEC4E, ZNF225, CSDE1, ATRX, RAB3GAP2, ZNF441, ZNF518A, AGO3, RBM12B, DMXL2, GAN, SLC39A9, ZNF805, BPTF, CACUL1, SCYL3, INVS, DNAJB14, STXBP5, CD160,
GPATCH2, UTRN, PDS5A, SNRK, SEL1L, TTN, KIAA0825, MAN1A2, EXOC4, RP11-792A8.3, SLC4A7, FBXL3, TET2, ZSCAN23, AC000367.1, LRRC58, ZNF782, NBAS, NOTCH2, REST, ZNF44, ZNF615, EBF1, CUL5, UBE3A
